Organism: Homo sapiens
Source: Probes & Drugs

Targets (5):
- ALDH1A1 (aldehyde dehydrogenase 1 family member A1): biochemical pActivity 4.55
- GPR55 (G protein-coupled receptor 55): agonist; biochemical pActivity 6.94; cellular pActivity 6.68
- KMT2A (lysine methyltransferase 2A): biochemical pActivity 4.7
- MEN1 (menin 1): biochemical pActivity 4.7
- RORC (RAR related orphan receptor C): biochemical pActivity 4.9

Compound: CID1792197
